positive regulation of heart induction by negative regulation of canonical wnt signaling pathway
Homo sapiens, Harmonizome dataset GO Biological Process Annotations

Any process that decreases the rate, frequency or extent of canonical Wnt signaling pathway that positively regulates heart induction. Canonical Wnt signaling pathway involved in heart induction is the series of molecular signals initiated by binding of a Wnt protein to a frizzled family receptor on the surface of the target cell, followed by propagation of the signal via beta-catenin, and ending with a change in transcription of target genes. (Gene Ontology, GO_0090082)

Link: http://amigo.geneontology.org/amigo/term/GO:0090082
Set type: biological process
Association: gene-biological process associations from curated gene annotations
Measurement: association by literature curation

Genes (2):
- DKK1 (dickkopf Wnt signaling pathway inhibitor 1)
- MESP1 (mesoderm posterior bHLH transcription factor 1)
